Gene list: ubiquinone metabolic process (GO:0006743)
Species: Caenorhabditis elegans
Database: WormEnrichr library GO Biological Process 2018
Set type: genes annotated to a Gene Ontology biological process

Genes (9):
- coq-6 (Ubiquinone biosynthesis monooxygenase COQ6, mitochondrial)
- coq-8 (Atypical kinase coq-8, mitochondrial)
- coq-4 (Ubiquinone biosynthesis protein coq-4, mitochondrial)
- coq-5 (2-methoxy-6-polyprenyl-1,4-benzoquinol methylase, mitochondrial)
- coq-1 (All trans-polyprenyl-diphosphate synthase PDSS1)
- clk-1 (NADPH-dependent 3-demethoxyubiquinone 3-hydroxylase, mitochondrial)
- coq-2 (4-hydroxybenzoate polyprenyltransferase, mitochondrial)
- Y62E10A.6 (NADPH:adrenodoxin oxidoreductase, mitochondrial)
- coq-3 (Ubiquinone biosynthesis O-methyltransferase, mitochondrial)
